clopidogrel
Homo sapiens, Harmonizome dataset GeneRIF Biological Term Annotations

A thienopyridine that has formula C16H16ClNO2S. (Chemical Entities of Biological Interest Ontology, CHEBI_37941)

Set type: biological term
Association: gene-biological term associations from literature-supported statements describing functions of genes
Measurement: association by literature curation

Genes (25):
CYP1A2, CES2, PON1, CYP2C19, CYP3A4, CYP2C9, ITGB3, ITGA2B, PLA2G7, SELP, LGALS3, MIR223, IL10, MAPK1, CYP3A5, CX3CL1, CES1, ADRB2, ABCB1, VASP, IL6, CES1P1, P2RY12, ADRA2A, P2RY1
